Gene list: Relative Macrocephaly
Species: Homo sapiens
Database: Harmonizome dataset DisGeNET Gene-Disease Associations
Description: A relatively mild degree of macrocephaly in which the head circumference is not above two standard deviations from the mean, but appears dysproportionately large when other factors such as body stature are taken into account. (Human Phenotype Ontology, HP_0004482)
Link: https://www.disgenet.org/browser/0/1/0/C1849075
Set type: disease
Association: gene-disease associations curated from genetic association studies
Measurement: genetic association by data aggregation from genome-wide association and other genetic association studies

Genes (47):
- XYLT1 (xylosyltransferase 1)
- IHH (Indian hedgehog signaling molecule)
- OBSL1 (obscurin like cytoskeletal adaptor 1)
- BRAF (B-Raf proto-oncogene, serine/threonine kinase)
- TBL1XR1 (TBL1X/Y related 1)
- NRXN3 (neurexin 3)
- DHCR24 (24-dehydrocholesterol reductase)
- DIPK1A (divergent protein kinase domain 1A)
- CUL4B (cullin 4B)
- ITCH (itchy E3 ubiquitin protein ligase)
- RPL5 (ribosomal protein L5)
- FBN1 (fibrillin 1)
- DEAF1 (DEAF1 transcription factor)
- APC (APC regulator of Wnt signaling pathway)
- FOXN1 (forkhead box N1)
- HERC1 (HECT and RLD domain containing E3 ubiquitin protein ligase family member 1)
- RIT1 (Ras like without CAAX 1)
- NF1 (neurofibromin 1)
- SNX14 (sorting nexin 14)
- TRPS1 (transcriptional repressor GATA binding 1)
- TMCO1 (transmembrane and coiled-coil domains 1)
- CDK13 (cyclin dependent kinase 13)
- CDKN1C (cyclin dependent kinase inhibitor 1C)
- GHR (growth hormone receptor)
- POLR3A (RNA polymerase III subunit A)
- NXN (nucleoredoxin)
- ACAN (aggrecan)
- NONO (non-POU domain containing octamer binding)
- COG4 (component of oligomeric golgi complex 4)
- ADNP (activity dependent neuroprotector homeobox)
- ACER3 (alkaline ceramidase 3)
- IFT81 (intraflagellar transport 81)
- PTDSS1 (phosphatidylserine synthase 1)
- ZMPSTE24 (zinc metallopeptidase STE24)
- THRA (thyroid hormone receptor alpha)
- POLE (DNA polymerase epsilon, catalytic subunit)
- RAF1 (Raf-1 proto-oncogene, serine/threonine kinase)
- TONSL (tonsoku like, DNA repair protein)
- SERPINH1 (serpin family H member 1)
- IGF2 (insulin like growth factor 2)
- PCGF2 (polycomb group ring finger 2)
- SON (SON DNA and RNA binding protein)
- CEP120 (centrosomal protein 120)
- ARID1B (AT-rich interaction domain 1B)
- FH (fumarate hydratase)
- TRIP11 (thyroid hormone receptor interactor 11)
- APC2 (APC regulator of Wnt signaling pathway 2)
